# GATA4-related congenital heart disease with or without pancreatic hypoplasia or diabetes

Organism: Homo sapiens
Source: GenCC gene-disease validity submissions

Genes (1):
- GATA4 (GATA binding protein 4): definitive (autosomal dominant, ClinGen) PMID:10330176 PMID:12845333; strong (autosomal dominant, PanelApp Australia) PMID:12845333 PMID:15689439

Identifier: MONDO:0100009
